GO term: protein N-acetylglucosaminyltransferase complex
Species: Macaca mulatta
Database: Gene Ontology annotations
Description: A protein complex capable of protein N-acetylglucosaminyltransferase activity, the addition of nucleotide-activated sugars onto the polypeptide according to reaction: UDP-N-acetyl-D-glucosamine + protein = UDP + 4-N-(N-acetyl-D-glucosaminyl)-protein. The complex has different compositions in different species: In mammals it is often a homotrimer, in bacteria a heterotetramer of 2 different subunits.
Identifier: GO:0017122
Synonyms: O-GlcNAc transferase complex; UDP-N-acetylglucosamine-peptide N-acetylglucosaminyltransferase
Parent terms: is a intracellular protein-containing complex; is a transferase complex
Aspect: cellular component
Evidence codes: IEA electronic annotation

Genes annotated directly (1):
- OGT (O-linked N-acetylglucosamine (GlcNAc) transferase): part of, IEA
